Organism: Homo sapiens
Source: Probes & Drugs

Targets (4):
- ALOX15 (arachidonate 15-lipoxygenase): biochemical pActivity 5.5
- ACE (angiotensin I converting enzyme): inhibitor; biochemical pActivity 7.6; drug target
- BDKRB1 (bradykinin receptor B1): activator
- CYP3A4 (cytochrome P450 family 3 subfamily A member 4): biochemical pActivity 4.8

Compound: RAMIPRIL
